nucleoside-triphosphate diphosphatase activity
Homo sapiens, Harmonizome dataset GO Molecular Function Annotations 2015

Catalysis of the reaction: H2O + a nucleoside triphosphate = diphosphate + a nucleotide. (Gene Ontology, GO_0047429)

Link: http://amigo.geneontology.org/amigo/term/GO:0047429
Set type: molecular function

Genes (8):
- NUDT15 (nudix hydrolase 15)
- ENPP3 (ectonucleotide pyrophosphatase/phosphodiesterase 3)
- DCTPP1 (dCTP pyrophosphatase 1)
- ENPP1 (ectonucleotide pyrophosphatase/phosphodiesterase 1)
- NUDT1 (nudix hydrolase 1)
- NUDT16 (nudix hydrolase 16)
- DUT (deoxyuridine triphosphatase)
- ITPA (inosine triphosphatase)
